Organism: Homo sapiens
Source: Enrichr library Rare Diseases GeneRIF ARCHS4 Predictions
Set type: genes associated with a disease
Resource: https://www.ncbi.nlm.nih.gov/gene/about-generif

Genes (200):
ERF, ZFP91, ELF4, TRAF7, INPPL1, ACTN1, CAPNS1, IRAK1, SNX33, MYO1E, SUPT6H, ABCC1, HUWE1, SEC16A, GCN1, BCL9L, RAD23B, WDR1, KDM5C, SLC4A2, CRTAP, CTNNA1, MPRIP, MYOF, CENPB,
SHC1, TM9SF3, NCOR2, ACIN1, CHMP4B, CNOT12, FURIN, BAG6, INF2, ACTR2, TTYH3, DNM2, SENP3, LRP1, PICALM, SURF4, FLII, FNDC3B, TMEM127, PXN, HDLBP, CAPN2, PNPLA6, HNRNPUL1, NUCB1,
ERGIC1, SCAF1, FKBP10, TRRAP, TIMP2, UBR4, TRIO, LAMP1, PRKCSH, BLTP2, CHPF2, SP1, CCAR2, NOP9, SLC12A4, VCP, ATP13A3, GRINA, CYFIP1, EIF4G1, GATAD2A, ACTN4, AKT1, HEG1, SLC39A7,
ADAM9, MLEC, IGF2R, TNS3, FAM168B, FAM120A, GANAB, SEC61A1, MAPKAPK2, APLP2, UBE2Z, ZC3H7B, LMNA, TMEM63B, INTS1, CANX, NACC1, PLXNB2, SZRD1, ATXN7L3, TGOLN2, TPM4, TRAM2, U2AF2, GNAI2,
PLCB3, SELENON, ESYT2, MGAT4B, NOTCH2, KIRREL1, LAMC1, FLNA, MYH9, CARM1, HNRNPL, MINK1, TPD52L2, ARHGEF11, YKT6, SLC7A1, RPS6KA4, CALR, PTBP1, CDC42BPB, FOSL2, TRIM25, EXT1, CMTR1, TFE3,
UBE3C, MAPKAP1, ECE1, TAOK2, B4GALT5, GNB1, KHSRP, LRRC59, SH3BP5L, MOGS, TNIP1, PCNX3, PALM2AKAP2, SMG5, PACSIN2, ANO6, NDST1, OSMR, RAB5C, PIEZO1, UPF1, APH1A, ANKRD52, LMNB2, MRC2,
MGAT1, RAB35, TRAPPC10, DVL3, IPO7, FLNB, ITGB5, PRPF8, PRRC2A, GNB2, GPR107, ARHGEF2, TLN1, ISY1-RAB43, VIM, TRIP12, PHRF1, NOMO1, RAPGEF1, SLC16A3, NFE2L1, CKAP4, NIBAN2, DLST, CLPTM1,
SERPINH1, HNRNPUL2-BSCL2, MYO1C, GALNT2, LRP10, ATXN2L, CLIC4, SDF4, MYO9B, HDGF, SEPTIN9, ABL1, P4HB, EIF3B, ZDHHC5, AHNAK, PLEKHM2, LASP1, ITGB1, MMP14, SBNO2, RRBP1, PVR, PKM, LAMB2

Gene list: Glioma
